Disease: descending colon cancer
Species: Xenopus tropicalis
Database: Alliance of Genome Resources disease annotations
Identifier: DOID:12190
Synonyms: Ca descending colon; malignant neoplasm of left colon; malignant tumor of descending colon
Parent terms: is a colon cancer
Evidence codes: IEA electronic annotation

Associated genes (1):
- kdm5c (lysine demethylase 5C): implicated via orthology, IEA based on KDM5C (Hsa)
